Organism: Rattus norvegicus
Source: Gene Ontology annotations
Aspect: biological process
Evidence codes: IEA electronic annotation; IMP mutant phenotype; ISO sequence orthology

Genes annotated directly (8):
- Slc43a2 (solute carrier family 43 member 2): acts upstream of or within, ISO
- Slc43a1 (solute carrier family 43 member 1): acts upstream of or within, ISO
- Slc7a7 (solute carrier family 7 member 7): involved in, IEA
- Slc7a5 (solute carrier family 7 member 5): acts upstream of or within, ISO | involved in, IMP PMID:15980244; IEA
- Slc7a6 (solute carrier family 7 member 6): involved in, IEA
- Slc7a1 (solute carrier family 7 member 1): involved in, ISO
- Slc7a2 (solute carrier family 7 member 2): involved in, ISO
- Slc7a8 (solute carrier family 7 member 8): acts upstream of or within, ISO

Further genes annotated to more specific terms (86):
Slc7a13, Ttyh2, Sfxn1, Slc13a3, Slc1a2, Kcnj8, Ctns, Lrrc15, Slc25a45, Slc7a3, Slc38a3, Slc38a5, Slc38a10, Arl6ip5, Grik1, Mfsd12, Slc66a1, Llgl2, Slc7a9, Slc1a4, Tmem44, Slc11a1, Slc7a15, Slc7a10, Slc17a7,
Sfxn3, Slc38a1, Slc36a1, Ntsr1, Slc36a3, Slc22a2, Slc1a6, Kcnj10, Slc7a4, Ucp2, Epm2a, Slc7a3l1, Slc7a11, Slc25a12, Slc25a29, Gnat2, Slc3a2, Slc25a2, Slc1a3, Nf1, Slc36a2, Slc1a1, Slc6a15, Psen1, Nfe2l1,
Slc16a10, Slc25a15, Slc38a9, Slc38a11, Vps54, Slc6a17, Slc25a18, Slc47a1, Slc6a20b, Slc15a4, Slc1a7, Slc6a7, Slc38a2, Slc25a22, Slc38a6, Slco3a1, Slc36a4, Slc7a12l1, Pak1, Ttyh1, Slc25a13, Cln3, Slc17a8, Nat3, Slc3a1,
Slc38a4, Slc17a6, Ttyh3, Slc38a8, Taf7, Slc6a20a, Slc1a5, Grm1, Slc38a7, Cln8, Slc6a14

GO term: L-amino acid transport
The directed movement of L-enantiomer amino acids into, out of or within a cell, or between cells, by means of some agent such as a transporter or pore.
Identifier: GO:0015807
Parent terms: is a amino acid transport; is a carboxylic acid transport; is a nitrogen compound transport
Child terms with annotated genes: L-glutamine transport (8); L-alanine transport (11); L-cystine transport (6); L-leucine transport (12); proline transport (12); L-serine transport (6); tyrosine transport (4); L-cysteine transport (5); L-glutamate import (34); L-lysine transport (10); L-histidine transport (4); L-alpha-amino acid transmembrane transport (74)
